proteosome-associated autoinflammatory syndrome 2
Saccharomyces cerevisiae S288C, Alliance of Genome Resources disease annotations

A proteasome-associated autoinflammatory syndrome that is characterized by severe inflammatory neutrophilic dermatitis, autoimmunity, and variable immunodeficiency and that has material basis in heterozygous mutation in the POMP gene on chromosome 13q12.

Identifier: DOID:0060914
Synonyms: POMP-RELATED CONDITION; PRAAS2
Parent terms: is a autosomal dominant disease; is a proteasome-associated autoinflammatory syndrome
Evidence codes: IEA electronic annotation

Associated genes (1):
- UMP1 (Ump1p): implicated via orthology, IEA based on POMP (Hsa)
